Transcription factor: SOX4 (SRY-box transcription factor 4)
Species: Homo sapiens
Database: ChEA3 tissue library, retina
Content: genes co-expressed with the factor in samples of this tissue

Co-expressed genes (300):
PTPRZ1, TIA1, LGR4, ASCL1, ZNF704, MAB21L1, TTC14, ILDR2, STON1, CXXC4, GPM6A, CREBZF, ZNF84, PNISR, HECTD2, FAM184B, GLI3, MYB, LRRTM2, CCDC14, SF3B1, EPHB2, LHX9, CCDC88A, NCAM1,
ZNF117, TFDP2, ZNF300, RBM5, MAGI1, SORCS1, TMTC2, RORB, CSRNP3, NSD3, MARCKS, NKTR, NEUROD4, DENND11, PLPPR1, BACH2, CREB1, MOB3B, BHLHE22, CLK1, AIF1L, MTERF2, SENP7, UBXN7, TRMT13,
PTPRD, PCGF3, DMTF1, KLF12, ZEB2, NAA16, MPPED2, NWD2, PRDM1, UBR5, SFPQ, CGGBP1, CELF2, PHIP, ERV3-1, PHF20L1, HNRNPH1, CRACD, ZFP62, SOX2, EPC2, NEUROG2, POU3F2, KMT5B, C2CD5,
FBXW7, ARHGEF26, VASH2, UHRF2, SCN3A, DPY19L2, EFCAB7, SREK1, NES, TRIM67, PGAP1, MED23, RBPJ, DAPK1, TNKS, ADGRL2, SUPT20H, TRIM13, SLC25A27, GTF2I, GRIP1, STAG3, HEYL, OGA, ATF7IP,
LRRN3, PCDHB15, ANKRD10, EML4, MAP3K7, PROKR1, CPSF6, WDR19, ZNF248, CCNG2, GTF2IRD2B, MED13L, GTF2IP1, THSD7A, C11orf87, TRIM71, ZNF3, NREP, PURG, MAML1, C9orf72, LRP6, MED28, SLC25A36, GRIK2,
EPC1, ZBTB10, SLCO5A1, RPL12P30, TMEM218, EMSY, MSL2, CLK4, ZNF662, ANAPC4, RNPC3, CNOT6, SRSF11, FAM117B, TRIM24, U2SURP, HP1BP3, SNAPC3, SH3YL1, DCTN4, CCNT2, NR2C1, EIF4G2, ARGLU1, KLHL7,
ZNF140, KIDINS220, PAX6, KALRN, PRDM13, RCOR3, CYP4F25P, RSPO2, NR2C2, FNBP1L, TMTC4, HNRNPDL, FAM76B, SNRPGP10, MEIS1, NR2E1, SAMTOR, STOX2, ZNF454, FUBP1, PPWD1, SPIN1, C2orf68, RP11-480N24.4, MARCHF6,
MEX3A, SRGAP3, AMER2, MTF2, PAN3, DACH1, ZKSCAN7, DCAF16, TRDMT1, PTPRO, IGSF9B, SEPSECS, PLXNC1, P2RY1, AGAP4, SSBP2, ZC3H12C, TRIM33, ZC3H11A, TTC21B, ZSCAN23, DDX17, RP11-488L18.6, MATR3, PRDM10,
ZNF608, ADGRL3, PUM2, RIPOR2, RFX3, EPHA5, BEND7, ZNF189, MVB12B, CUX2, MTERF4, ZNF655, CCDC39, SCN2A, AP002530.2, SULT1C4, CDH12P2, ZNF300P1, SMARCAD1, CNOT2, BCLAF1, FNBP4, PLEKHA1, FUT9, ZBTB18,
MAPK8, NSG2, FABP7, FAM13B, RIMKLB, ZFP37, ARHGAP21, ZBTB26, POGZ, KDM3A, RBM12B, ARK2C, RAF1, GRIN3A, TOP2B, WDR48, PDE7A, SYT6, CCDC34, PHTF1, RBM6, SECISBP2, SEMA6A, SESTD1, ZBED5,
CHD7, CCT6A3P, GLCCI1, C8orf44, RGS17, MON2, PTMA, OLFML2B, SNCAIP, TFAP2B, NSUN6, ING3, LSM11, TRAPPC11, ZNF292, RP4-665N4.4, ADGRA3, SP3, LZTFL1, C14orf39, ZNF251, ANKRD20A2P, ZFC3H1, NRCAM, KIAA0408,
MDGA1, MBTD1, ST6GAL2, TSTD2, CEP68, COMMD3, FRYL, SRRM4, ZNF22, NRARP, YTHDC1, HNRNPK, KIT, DLL1, USP47, RBM4B, ZFYVE16, STAG1, NSD1, ZNF385D, PAG1, ARHGEF7, LUC7L3, ART3, PHC1
